Gene set: BFTC-909
Species: Homo sapiens
Database: Harmonizome dataset GDSC Cell Line Gene Expression Profiles
Description: disease: carcinoma, transitional cell (Cell Line Ontology, CLO_0001949)
Set type: cell line
Association: gene-cell line associations by differential expression of gene across cell lines
Measurement: gene expression by microarray

High expression (143):
NFYA, INTS11, DVL1, FRS3, TFEB, LRP12, MOCS1, BYSL, SNAPC1, CDK11B, GNB1, NDUFS7, ADAMTS2, MRPS10, RCN3, GSDME, INHBA, HK1, DERL1, TBC1D2, PUM3, ERCC2, SIN3B, PDZD7, LIPC,
MMP14, LAPTM4A, RGS3, SULT1C2, TIMP4, DENND2A, REM1, NPR1, COLGALT1, ATAD3A, HHIPL2, SLAMF8, CDC34, RNF216, ABI3BP, BABAM2, BICRAL, HEMK1, ADAM17, SDF4, THY1, COL9A2, TWF2, HIF1A, UPP1,
TLL2, NID2, STOML1, HS3ST3A1, NADK, ENPP2, GTF2F1, CEBPB, SPON2, COL5A3, RXFP3, LMNB2, DDIT4, TCHH, RASIP1, COL6A2, CLXN, PTGIS, SLCO2B1, BAALC, ANO10, POLR2E, ZNF282, RAB2A, WNT2B,
KRT35, ABL1, INHBE, ARHGAP1, AKR1B1, MAP1LC3C, TGFB1I1, ASCC1, CCSER2, CD14, LRRC8E, RABAC1, ITGBL1, CCL11, SLC12A8, MAP3K14, GMPPA, HOMER3, LSP1, TAF2, WNT5B, MED16, COL6A1, MAP4, HRH1,
NOSIP, BTBD2, STK11, CHST1, POLRMT, AMPD2, EPS15L1, MSC, SIGLEC15, SEC11A, ATP1A2, LPP, CTSL, DEFA6, ELANE, RCL1, FAT2, TLN2, P4HA2, APH1B, TKT, EHD4, HOMER2, AZU1, RIPOR1,
DNMT3B, NSMAF, YIF1A, TNIP3, RRAS, ZFP36L1, TANC2, SEMA6B, NME6, F2RL2, SND1, MARCHF3, NAT9, JADE2, BDKRB1, ELL, YTHDF3, CYP26B1

Low expression (124):
- ATRX (ATRX chromatin remodeler)
- LLGL2 (LLGL scribble cell polarity complex component 2)
- MED17 (mediator complex subunit 17)
- GRK2 (G protein-coupled receptor kinase 2)
- CTR9 (CTR9 component of Paf1/RNA polymerase II complex)
- VAV3 (vav guanine nucleotide exchange factor 3)
- HNRNPA2B1 (heterogeneous nuclear ribonucleoprotein A2/B1)
- YEATS4 (YEATS domain containing 4)
- CLCA1 (chloride channel accessory 1)
- CCNG2 (cyclin G2)
- FANCF (FA complementation group F)
- TKFC (triokinase and FMN cyclase)
- ZNF195 (zinc finger protein 195)
- GTF2B (general transcription factor IIB)
- PSME4 (proteasome activator subunit 4)
- PRP4K (pre-mRNA processing factor kinase PRP4K)
- RAN (RAN, member RAS oncogene family)
- API5 (apoptosis inhibitor 5)
- AFDN (afadin, adherens junction formation factor)
- DHX9 (DExH-box helicase 9)
- CAT (catalase)
- EIF2B1 (eukaryotic translation initiation factor 2B subunit alpha)
- GLE1 (GLE1 RNA export mediator)
- POLI (DNA polymerase iota)
- ZBTB44 (zinc finger and BTB domain containing 44)
- DLAT (dihydrolipoamide S-acetyltransferase)
- TAF5L (TATA-box binding protein associated factor 5 like)
- DBR1 (debranching RNA lariats 1)
- H3-3A (H3.3 histone A)
- SNRPE (small nuclear ribonucleoprotein polypeptide E)
- FIP1L1 (factor interacting with PAPOLA and CPSF1)
- H2BC21 (H2B clustered histone 21)
- RORA (RAR related orphan receptor A)
- STAMBP (STAM binding protein)
- PDHX (pyruvate dehydrogenase complex component X)
- YOD1 (YOD1 deubiquitinase)
- AZGP1 (alpha-2-glycoprotein 1, zinc-binding)
- KCTD20 (potassium channel tetramerization domain containing 20)
- UBE4A (ubiquitination factor E4A)
- PTRH2 (peptidyl-tRNA hydrolase 2)
- EPB41L4B (erythrocyte membrane protein band 4.1 like 4B)
- SF3B3 (splicing factor 3b subunit 3)
- IFNA10 (interferon alpha 10)
- TINF2 (TERF1 interacting nuclear factor 2)
- KDM4A (lysine demethylase 4A)
- HNRNPA3P1 (heterogeneous nuclear ribonucleoprotein A3 pseudogene 1)
- TAF7 (TATA-box binding protein associated factor 7)
- FRG1 (FSHD region gene 1)
- MRFAP1L1 (Morf4 family associated protein 1 like 1)
- ATP5PB (ATP synthase peripheral stalk-membrane subunit b)
- HIPK3 (homeodomain interacting protein kinase 3)
- MRPS22 (mitochondrial ribosomal protein S22)
- FTSJ3 (FtsJ RNA 2'-O-methyltransferase 3)
- THOC1 (THO complex subunit 1)
- IMMT (inner membrane mitochondrial protein)
- SNIP1 (Smad nuclear interacting protein 1)
- KAT5 (lysine acetyltransferase 5)
- LOC642236
- PLCB3 (phospholipase C beta 3)
- KIAA0894
- KLHL26 (kelch like family member 26)
- SRSF8 (serine and arginine rich splicing factor 8)
- UFC1 (ubiquitin-fold modifier conjugating enzyme 1)
- CNTNAP2 (contactin associated protein 2)
- PCDHA5 (protocadherin alpha 5)
- EIF4G2 (eukaryotic translation initiation factor 4 gamma 2)
- ANKRD17 (ankyrin repeat domain 17)
- PLPPR2 (phospholipid phosphatase related 2)
- PDZRN3 (PDZ domain containing ring finger 3)
- CYP3A7 (cytochrome P450 family 3 subfamily A member 7)
- PCBP1 (poly(rC) binding protein 1)
- SLC16A6 (solute carrier family 16 member 6)
- DAPK3 (death associated protein kinase 3)
- NPL (N-acetylneuraminate pyruvate lyase)
- TMEM135 (transmembrane protein 135)
- TAC1 (tachykinin precursor 1)
- EPC1 (enhancer of polycomb 1)
- KDM3A (lysine demethylase 3A)
- CHKA (choline kinase alpha)
- CDC73 (cell division cycle 73)
- SYNJ1 (synaptojanin 1)
- GJA10 (gap junction protein alpha 10)
- LSR (lipolysis stimulated lipoprotein receptor)
- H3C4 (H3 clustered histone 4)
- TMPRSS11D (transmembrane serine protease 11D)
- TMEM126B (transmembrane protein 126B)
- SULT2A1 (sulfotransferase family 2A member 1)
- VTI1B (vesicle transport through interaction with t-SNAREs 1B)
- PDCD6 (programmed cell death 6)
- TIMM17A (translocase of inner mitochondrial membrane 17A)
- BCL2L11 (BCL2 like 11)
- PTPN6 (protein tyrosine phosphatase non-receptor type 6)
- PPP5C (protein phosphatase 5 catalytic subunit)
- ACOX1 (acyl-CoA oxidase 1)
- HNRNPUL2 (heterogeneous nuclear ribonucleoprotein U like 2)
- TIA1 (TIA1 cytotoxic granule associated RNA binding protein)
- PUS7L (pseudouridine synthase 7 like)
- PGPEP1 (pyroglutamyl-peptidase I)
- ZNF322P1 (zinc finger protein 322 pseudogene 1)
- ANO2 (anoctamin 2)
- HSD17B2 (hydroxysteroid 17-beta dehydrogenase 2)
- JUP (junction plakoglobin)
- FBXO2 (F-box protein 2)
- NDUFV2 (NADH:ubiquinone oxidoreductase core subunit V2)
- ATP6V1B1 (ATPase H+ transporting V1 subunit B1)
- PRCC (proline rich mitotic checkpoint control factor)
- CFI (complement factor I)
- TUBA4B (tubulin alpha 4b)
- RASSF2 (Ras association domain family member 2)
- FGL2 (fibrinogen like 2)
- UBE3A (ubiquitin protein ligase E3A)
- DDX1 (DEAD-box helicase 1)
- H2BC9 (H2B clustered histone 9)
- NASP (nuclear autoantigenic sperm protein)
- ZBTB40 (zinc finger and BTB domain containing 40)
- GCAT (glycine C-acetyltransferase)
- CD160 (CD160 molecule)
- TLR1 (toll like receptor 1)
- GRAMD1C (GRAM domain containing 1C)
- TBX10 (T-box transcription factor 10)
- TIMM8B (translocase of inner mitochondrial membrane 8 homolog B)
- ZNF143 (zinc finger protein 143)
- UBE2Q1 (ubiquitin conjugating enzyme E2 Q1)
- ZNF266 (zinc finger protein 266)
